GO term: regulation of potassium ion import
Species: Canis lupus familiaris
Database: Gene Ontology annotations
Description: Any process that modulates the frequency, rate or extent of potassium ion import.
Identifier: GO:1903286
Synonyms: regulation of potassium import; regulation of potassium ion uptake
Parent terms: is a regulation of potassium ion transmembrane transport
Regulates: regulates potassium ion import across plasma membrane
Child terms with annotated genes: positive regulation of potassium ion import across plasma membrane (4)
Aspect: biological process
Evidence codes: IEA electronic annotation

Genes annotated directly (1):
- DLG1 (discs large MAGUK scaffold protein 1): involved in, IEA

Further genes annotated to more specific terms (4):
ATP1B1 WNK1 WNK2 WNK4
